Organism: Homo sapiens
Source: LncTarD

Positively regulated targets (1):
- STAT3 (signal transducer and activator of transcription 3): Hepatocellular carcinoma, cell proliferation(+); Lung cancer, interact with protein, immune response(+); PMID 34869051, 34953898

Negatively regulated targets (2):
- PFKP (phosphofructokinase, platelet): Hepatocellular carcinoma, interact with protein, cancer progression(-);cell proliferation(-);tumor growth(-);cell metastasis(-); PMID 31959898
- PKM (pyruvate kinase M1/2): Hepatocellular carcinoma, interact with protein, cancer progression(-);cell proliferation(-);tumor growth(-);cell metastasis(-); PMID 31959898

Regulator (lncRNA or gene): WFDC21P (WAP four-disulfide core domain 21, pseudogene)
